# PD081781

Organism: Homo sapiens
Source: Probes & Drugs

Targets (4):
- PTGER2 (prostaglandin E receptor 2): biochemical pActivity 5.41
- PTGER1 (prostaglandin E receptor 1): biochemical pActivity 4.89
- PTGER3 (prostaglandin E receptor 3): biochemical pActivity 8.05
- PTGER4 (prostaglandin E receptor 4): biochemical pActivity 6.0
